Organism: Homo sapiens
Source: KEA3, GTEx.coexp library
Content: genes co-expressed with the kinase across GTEx samples

Co-expressed genes (300):
COQ4, RGS12, GPRIN2, CNPY1, SRRM3, ZIC5, GRM4, ANO9, EN2, PAX6, TELO2, KIFC2, GFOD2, FADS6, E4F1, PIDD1, ACP7, ENO2, CBLN1, PATJ, PRR36, RAB40C, PLEKHD1, MIR124-1HG, SH3GLB2,
RAB26, PRRG2, TMEM175, RNF43, CELSR3, TSC1, FBXO44, SRGAP3, PRKRIP1, CENPT, PAXIP1-DT, SLC8A2, PPIP5K1, PTPN23, GIGYF1, RIC3, PCLO, PRR12, RTL10, CAPN15, FBXO27, SS18L1, SPTBN4, DGCR5, ELOVL4,
TARBP1, ANKRD18B, DDX51, RHBG, CDC42BPG, CKMT1B, TNFRSF25, LRRC45, ZFYVE27, PPFIA3, MEN1, RALGPS1, CIRBP, LINC02210, NDUFA6-DT, GLCE, RNF112, PCNX2, TUBGCP6, HINFP, UNC80, CES4A, ZP2, FGF17, MAPK8IP3,
RIN1, MATCAP1, IP6K2, CAMKK2, NEURL4, HR, BICDL1, NSG1, CXXC1, PRPF39, GABRD, TSEN54, AP1G2, UNCX, TMC2, FCSK, MADD, SNRNP70, MARK2, RAPGEFL1, NPTX1, VPS53, REPS1, JMJD7, CIAO3,
ABLIM1, AFG3L1P, KCNC1, SRRM4, AMER3, LPCAT4, RUSC1, CBLN3, TIAM1, TTC39B, TMEM63C, DAB2IP, UNC79, CCDC85C, CACNA1A, ACAP3, FAT2, KCNK9, PYDC1, PHEX-AS1, TOP6BL, SAMD10, DOP1A, ANO8, DISP2,
TRIM67, PKIB, KCNK1, MMS19, INAVA, NEIL1, CHD7, PRKCZ-AS1, RPS6KA4, MAMDC4, DMAP1, ADAM11, BAIAP2, DOP1B, PLA2G4B, IGFL4, RHBDL1, MKRN2OS, SHISA8, ELMO3, ZFYVE28, KIAA0513, KCNAB3, CLSTN1, SFI1,
AKAIN1, EDDM13, TRIM11, NISCH, FGF3, TFAP2E, LYSMD4, C1orf35, GABRA6, HECTD4, TLX3, RCE1, IFNLR1, RTN4R, TRIM62, CC2D1A, TNK1, RCAN3, NAPA, SLC35F4, CTNNBIP1, ZIC2, FBXL6, MTCL1, SELENOI,
PRRT2, RASSF7, PDZD7, NEUROD1, ZNF273, FZR1, CARMIL3, CCNP, RGS11, CAMSAP3, AP3B2, SHF, TMEM229B, NEUROD2, CDS1, HPS4, LUC7L3, VPS36, VANGL2, MARCHF9, TMEM145, BARHL2, VARS2, CROCC, ZNF335,
PAK6, RBFOX3, GRIK2, EME2, BNIPL, TMEM266, MAST1, STRCP1, SYTL1, ZNF133, PIP4P1, RHOT2, CUL9, CCN6, MAPKBP1, ABCC8, GRID2IP, BRICD5, EXPH5, WFIKKN1, CCDC120, RALGDS, RELCH, SPIRE2, PKP3,
PLEKHG5, RDH13, EML6, MYT1, GTF3C5, GOLGA7B, FAAP100, PLCH2, GTF3C1, PPP1R37, CEP170B, SKOR1, GRIPAP1, PCGF3, NHLH2, KDF1, FAM131C, BARHL1, LDLRAP1, DLK2, SMPD3, BRF1, MMP24, DHDDS, PPFIA4,
TARBP2, OSGEP, PRR35, DGKQ, ARK2C, SPINT1-AS1, C10orf95-AS1, VSX1, MIGA2, ZIC4, DEGS2, RABL6, XKR7, KAZN, CKMT1A, ZNF512B, STRC, TP73, MAP3K9, KDM4C, ZIC3, EPB41, TMEM120B, ALS2, DGCR2,
STXBP1, PKD1, CCDC175, GPR148, GRIN2C, MCF2L, TCHP, ADCK5, TSC2, OSBPL2, STXBP5L, SCN2A, TMEM178A, B3GNT4, SLC6A7, SPTBN2, KCNT1, QSOX2, HCN3, MIR600HG, NELFA, MINK1, GALNT9, CDH22, ANKZF1

Kinase: ULK3 (unc-51 like kinase 3)
